# regulation of microtubule cytoskeleton organization

Organism: Sus scrofa
Source: Gene Ontology annotations
Aspect: biological process
Evidence codes: IBA biological aspect of ancestor; IEA electronic annotation; ISS sequence or structural similarity

Any process that modulates the frequency, rate or extent of the formation, arrangement of constituent parts, or disassembly of cytoskeletal structures comprising microtubules and their associated proteins.

Genes annotated directly (4):
- BICD1 (BICD cargo adaptor 1): involved in, IBA; IEA
- BICD2 (BICD cargo adaptor 2): involved in, IBA; IEA
- IFT54 (intraflagellar transport 54): involved in, IBA; IEA
- RHOA (ras homolog family member A): involved in, ISS; IEA

Genes annotated directly: involved in, IEA (11):
ATAT1, CDK5R1, CEP70, CYLD, EFNA5, LOC110258506, MARK2, PAFAH1B1, PRKAA1, PRKAA2, TPPP

Genes annotated directly: involved in, IBA (5):
- MAP6D1 (MAP6 domain containing 1)
- CDK2AP2 (cyclin dependent kinase 2 associated protein 2)
- GSK3A (glycogen synthase kinase 3 alpha)
- MAP6 (microtubule associated protein 6)
- MID1 (midline 1)

Further genes annotated to more specific terms (84):
- ANKRD53 (ankyrin repeat domain 53)
- LOC102165761 (heterogeneous nuclear ribonucleoprotein U)
- SKA2 (spindle and kinetochore associated complex subunit 2)
- FSD1 (fibronectin type III and SPRY domain containing 1)
- DCTN1 (dynactin subunit 1)
- NUP62 (nucleoporin 62)
- CHMP6 (charged multivesicular body protein 6)
- SPAG5 (sperm associated antigen 5)
- SPAST (spastin)
- STMN2 (stathmin 2)
- CHMP2B (charged multivesicular body protein 2B)
- GPSM2 (G protein signaling modulator 2)
- RAE1 (ribonucleic acid export 1)
- CLIP1 (CAP-Gly domain containing linker protein 1)
- CLIP3 (CAP-Gly domain containing linker protein 3)
- INPP5J (inositol polyphosphate-5-phosphatase J)
- MAPK15 (mitogen-activated protein kinase 15)
- MAPRE3 (microtubule associated protein RP/EB family member 3)
- CLASP1 (cytoplasmic linker associated protein 1)
- CDK5RAP2 (CDK5 regulatory subunit associated protein 2)
- HSPA1A (heat shock protein family A (Hsp70) member 1A)
- DYNC1H1 (dynein cytoplasmic 1 heavy chain 1)
- MAP9 (microtubule associated protein 9)
- DRG1 (developmentally regulated GTP binding protein 1)
- MAPT (microtubule associated protein tau)
- SLAIN1 (SLAIN motif family member 1)
- STMND1 (stathmin domain containing 1)
- APC2 (APC regulator of WNT signaling pathway 2)
- HSPA1B (heat shock protein family A (Hsp70) member 1B)
- BORA (BORA aurora kinase A activator)
- CCSAP (centriole, cilia and spindle associated protein)
- CKAP2 (cytoskeleton associated protein 2)
- SNCA (synuclein alpha)
- GIT1 (GIT ArfGAP 1)
- RNF4 (ring finger protein 4)
- CHMP4A (charged multivesicular body protein 4A)
- FES (FES proto-oncogene, tyrosine kinase)
- STMN1 (stathmin 1)
- MECP2 (methyl-CpG binding protein 2)
- VPS4B (vacuolar protein sorting 4 homolog B)
- CEP97 (centrosomal protein 97)
- RCC1 (regulator of chromosome condensation 1)
- KIF21A (kinesin family member 21A)
- MAP1B (microtubule associated protein 1B)
- MAP1A (microtubule associated protein 1A)
- TUBB4A (tubulin beta 4A class IVa)
- MAP4 (microtubule associated protein 4)
- STMN4 (stathmin 4)
- CKAP5 (cytoskeleton associated protein 5)
- NME7 (NME/NM23 family member 7)
- EML2 (EMAP like 2)
- MAP2 (microtubule associated protein 2)
- CLASP2 (cytoplasmic linker associated protein 2)
- HDGFL3 (HDGF like 3)
- AKAP9 (A-kinase anchoring protein 9)
- SENP6 (SUMO specific peptidase 6)
- BMERB1 (bMERB domain containing 1)
- GAS2L2 (growth arrest specific 2 like 2)
- SKA1 (spindle and kinetochore associated complex subunit 1)
- TAOK1 (TAO kinase 1)
- CHMP5 (charged multivesicular body protein 5)
- MAP1S (microtubule associated protein 1S)
- TPX2 (TPX2 microtubule nucleation factor)
- MAPRE2 (microtubule associated protein RP/EB family member 2)
- STMN3 (stathmin 3)
- NUMA1 (nuclear mitotic apparatus protein 1)
- KATNB1 (katanin regulatory subunit B1)
- SLAIN2 (SLAIN motif family member 2)
- CHMP2A (charged multivesicular body protein 2A)
- MAPRE1 (microtubule associated protein RP/EB family member 1)
- RPGR (retinitis pigmentosa GTPase regulator)
- CHMP1A (charged multivesicular body protein 1A)
- APC (APC regulator of WNT signaling pathway)
- TPR (translocated promoter region, nuclear basket protein)
- ARHGEF2 (Rho/Rac guanine nucleotide exchange factor 2)
- ATXN7 (ataxin 7)
- PLK1 (polo like kinase 1)
- GAS2L1 (growth arrest specific 2 like 1)
- TBCD (tubulin folding cofactor D)
- CIB1 (calcium and integrin binding 1)
- ABL1 (ABL proto-oncogene 1, non-receptor tyrosine kinase)
- SKA3 (spindle and kinetochore associated complex subunit 3)
- GBA2 (glucosylceramidase beta 2)
- CAMSAP2 (calmodulin regulated spectrin associated protein family member 2)

Identifier: GO:0070507
Synonyms: regulation of microtubule cytoskeleton organisation; regulation of microtubule dynamics
Parent terms: is a regulation of microtubule-based process; is a regulation of cytoskeleton organization
Regulates: regulates microtubule cytoskeleton organization
Child terms with annotated genes: regulation of microtubule polymerization or depolymerization (59); regulation of spindle organization (32)
